GO term: bronchiole development
Species: Bos taurus
Database: Gene Ontology annotations
Description: The biological process whose specific outcome is the progression of a bronchiole from an initial condition to its mature state. This process begins with the formation of the bronchiole and ends with the mature structure. A bronchiole is the first airway branch that no longer contains cartilage; it is a branch of the bronchi.
Identifier: GO:0060435
Parent terms: is a respiratory tube development; part of lung development
Aspect: biological process
Evidence codes: ISS sequence or structural similarity

Genes annotated directly (1):
- TCF21 (transcription factor 21): involved in, ISS
